LRP6
Homo sapiens, Harmonizome dataset Pathway Commons Protein-Protein Interactions

low density lipoprotein receptor-related protein 6. This gene encodes a member of the low density lipoprotein (LDL) receptor gene family. LDL receptors are transmembrane cell surface proteins involved in receptor-mediated endocytosis of lipoprotein and protein ligands. The protein encoded by this gene functions as a receptor or, with Frizzled, a co-receptor for Wnt and thereby transmits the canonical Wnt/beta-catenin signaling cascade. Through its interaction with the Wnt/beta-catenin signaling cascade this gene plays a role in the regulation of cell differentiation, proliferation, and migration and the development of many cancer types. This protein undergoes gamma-secretase dependent RIP- (regulated intramembrane proteolysis) processing but the precise locations of the cleavage sites have not been determined.[provided by RefSeq, Dec 2009] (NCBI Entrez Gene Database, 4040)

Link: http://www.ncbi.nlm.nih.gov/gene/4040
Set type: interacting protein
Association: protein-protein associations from low-throughput or high-throughput protein-protein interaction data
Measurement: association by data aggregation

Genes (95):
AMMECR1, ANTXR1, ANTXR2, APC, APH1B, APOB, ARR3, ARRB1, ARRB2, ATP13A2, AXIN1, BAMBI, CAPRIN2, CAV1, CSNK1A1, CSNK1E, CSNK1G1, CSNK1G2, CTNNB1, DAB2, DACT1, DKK1, DKK2, DKK4, DVL1,
DVL2, DVL3, EEA1, FBXW11, FZD1, FZD2, FZD4, FZD5, FZD6, FZD8, GNA11, GNA14, GNA15, GNAQ, GNB1, GNB2, GNB3, GNB4, GNG10, GNG12, GNG13, GNG2, GNG3, GNG4, GNG5,
GNG7, GNG8, GSK3A, GSK3B, IGFBP4, IQGAP1, KREMEN1, KREMEN2, LGR4, LRRK2, MESD, MMP14, MMP15, MMP16, MMP17, MMP24, MMP25, NCSTN, NPC1, PDGFRB, PI4K2A, PIP5K1A, PIP5K1B, PIP5K1C, PITPNA,
PPP2R5A, PRKACA, PSEN1, PSEN2, PSENEN, RAB11A, RPS27A, RSPO1, SAG, SOST, TLNRD1, UBC, USP8, WIF1, WNT1, WNT3A, WNT5A, WNT8A, WNT8B, ZNRF3
